RG3487
Homo sapiens, DGIdb

Targets (6):
- CHRNA7 (cholinergic receptor nicotinic alpha 7 subunit): agonist; ChEMBL, TTD, TdgClinicalTrial
- HTR3A (5-hydroxytryptamine receptor 3A): inhibitor; ChEMBL
- HTR3B (5-hydroxytryptamine receptor 3B): inhibitor; ChEMBL
- HTR3C (5-hydroxytryptamine receptor 3C): inhibitor; ChEMBL
- HTR3D (5-hydroxytryptamine receptor 3D): inhibitor; ChEMBL
- HTR3E (5-hydroxytryptamine receptor 3E): inhibitor; ChEMBL
